TG(20:3n6/20:3n6/18:3(9Z,12Z,15Z))
Homo sapiens, Harmonizome dataset HMDB Metabolites of Enzymes

Link: http://www.hmdb.ca/metabolites/HMDB53874
Set type: metabolite
Association: protein-metabolite associations by manual literature curation
Measurement: association by literature curation

Genes (34):
- PNPLA4 (patatin like domain 4, phospholipase and triacylglycerol lipase)
- MGLL (monoglyceride lipase)
- APOA4 (apolipoprotein A4)
- CD36 (CD36 molecule (CD36 blood group))
- APOA5 (apolipoprotein A5)
- PLB1 (phospholipase B1)
- MOGAT2 (monoacylglycerol O-acyltransferase 2)
- LIPE (lipase E, hormone sensitive type)
- SLC27A1 (solute carrier family 27 member 1)
- CETP (cholesteryl ester transfer protein)
- LIPC (lipase C, hepatic type)
- LIPF (lipase F, gastric type)
- LPL (lipoprotein lipase)
- LIPG (lipase G, endothelial type)
- APOA1 (apolipoprotein A1)
- APOC3 (apolipoprotein C3)
- CEL (carboxyl ester lipase)
- DGAT2 (diacylglycerol O-acyltransferase 2)
- PNLIP (pancreatic lipase)
- MOGAT3 (monoacylglycerol O-acyltransferase 3)
- CPT2 (carnitine palmitoyltransferase 2)
- DGAT1 (diacylglycerol O-acyltransferase 1)
- CES1 (carboxylesterase 1)
- PNLIPRP1 (pancreatic lipase related protein 1)
- LIPA (lipase A, lysosomal acid type)
- P4HB (prolyl 4-hydroxylase subunit beta)
- APOB (apolipoprotein B)
- MTTP (microsomal triglyceride transfer protein)
- PNPLA3 (patatin like domain 3, 1-acylglycerol-3-phosphate O-acyltransferase)
- MOGAT1 (monoacylglycerol O-acyltransferase 1)
- CPT1A (carnitine palmitoyltransferase 1A)
- CPT1B (carnitine palmitoyltransferase 1B)
- PNLIPRP2 (pancreatic lipase related protein 2 (gene/pseudogene))
- APOE (apolipoprotein E)
